Gene list: S-adenosylmethionine-dependent methyltransferase activity (GO:0008757)
Species: Caenorhabditis elegans
Database: WormEnrichr library GO Molecular Function 2018
Set type: genes annotated to a Gene Ontology molecular function

Genes (16):
pmt-1, strm-1, lcmt-1, Y48E1C.2, comt-4, comt-3, C06E1.9, comt-2, thum-3, R119.5, pmt-2, pcm-1, comt-5, fib-1, comt-1, mtq-2
